cAMP transport
Gallus gallus, Gene Ontology annotations

The directed movement of cyclic AMP (cAMP), into, out of or within a cell.

Identifier: GO:0070730
Synonyms: cyclic AMP transport
Parent terms: is a purine ribonucleotide transport; is a adenine nucleotide transport; is a cyclic nucleotide transport
Aspect: biological process
Evidence codes: IEA electronic annotation

Genes annotated directly (1):
- ABCC5 (ATP binding cassette subfamily C member 5): involved in, IEA
